Set: Sclerocornea (MP:0012121)
Species: Mus musculus
Database: Enrichr library KOMP2 Mouse Phenotypes 2022
Set type: genes associated with a phenotype
Resource: https://www.mousephenotype.org/

Genes (12):
Scamp2 Pus1 Setd6 Epb41l1 Esyt1 Rad54l Diaph3 Spp1 Foxo3 Aurka Ceacam16 Rab36
